Organism: Mus musculus
Source: Alliance of Genome Resources disease annotations
Evidence codes: IEA electronic annotation; TAS traceable author statement

Associated genes (1):
- Lmna (lamin A): implicated via orthology, IEA based on LMNA (Hsa) | implicated, TAS (Lmna<tm1Stw>) PMID:11799477

Shown not to apply (1):
- Lmna : not implicated, TAS (Lmna<tm1.1Vde>) PMID:22331516

Disease: Charcot-Marie-Tooth disease type 2B1
A Charcot-Marie-Tooth disease type 2 that has material basis in homozygous mutation in the lamin A/C gene (LMNA) on chromosome 1q22.
Identifier: DOID:0110156
Synonyms: autosomal recessive axonal CMT4C1; autosomal recessive Charcot-Marie-Tooth disease type 2B1; Charcot-Marie-Tooth disease, axonal, autosomal recessive, B1; CHARCOT-MARIE-TOOTH DISEASE, AXONAL, AUTOSOMAL RECESSIVE, TYPE 2B1; Charcot-Marie-Tooth disease, axonal, Type 2B1; Charcot-Marie-Tooth disease, neuronal, Type 2B1
Parent terms: is a Charcot-Marie-Tooth disease type 2; is a autosomal recessive disease; is a Laminopathies
